Organism: Homo sapiens
Source: ChEA3 tissue library, osteoblast
Content: genes co-expressed with the factor in samples of this tissue

Co-expressed genes (300):
H1-5, SLC25A47P1, DIP2C-AS1, PLCG2, RIMBP3C, AC005086.3, RP1-27C22.1, NFU1P2, TRAPPC2P2, CHCHD4P5, H2AC21, RP11-320P11.1, RP11-277I20.2, RPS3AP42, AP000857.2, MTRNR2L10, AC004945.1, OR3D1P, RPS26P5, CTD-2008O4.1, AC083875.2, GPR137C, HSBP1P1, TMEM14EP, H4C4,
EIF4E2P1, PPEF2, POU5F2, RP11-21M7.2, RP11-81B10.2, AL358113.1, H2AC4, CTB-159G17.4, RAB37, LHFPL5, OMG, AC093084.1, AP000769.1, ELOBP4, RP11-453N18.1, STON2, RP11-170N16.2, RP4-777G9.1, MAPK9, RP1-34B20.21, KCNJ13, RP11-673D15.7, RP11-176H8.1, HLA-Z, H1-4,
TAS2R30, H2BC13, RP11-393I2.2, SNRPGP18, HLA-DPB2, RP11-410C4.2, SLC1A6, RP11-3K24.3, H2BC3, MARK2P8, CTB-20D2.1, RSU1P3, SMG1P3, H2AC17, RP11-5N19.3, DNAH7, MTRNR2L1, SHOC1, PRR13P1, RP1-102G20.4, PCDHGB8P, H2BC10, PLLP, H4C5, H4C6,
H4C3, RP11-19G24.2, IL7, MTRNR2L13, VNN3P, ZNF460, FMO3, ANKRD30BL, RPL36AP48, TAS2R9, RP11-430H12.2, ANAPC10P1, AC016549.1, H4C16, FAM133CP, EVI2A, RPS16P5, H2AC14, APOBEC4, MTRNR2L12, RTL1, PHB1P2, RP11-384L8.2, RP11-272L13.4, H2BC15,
ZNF490, NIP7P3, MTRNR2L8, ILF2P1, TIGD1, H2AC12, HMGB1P23, GPR22, ZNF557, AC000367.1, RP11-201O14.1, KATNBL1P2, RP11-144O23.22, BMS1P22, MKRN5P, RP11-613M10.8, AP3B2, UHRF2P1, SLCO4C1, CTC-527H23.1, RP11-768G7.1, RP11-795J1.2, RP11-420B22.2, SMG1P1, KCND2,
RP11-124L9.1, H4C2, TNPO1P1, H2BC4, RP11-475D10.5, RP11-180I4.1, OR12D3, SPATA31G1, SNX2P2, RP11-226E21.4, AC007327.6, RP11-9J18.1, CIAO2AP1, RP11-454F8.2, BLID, NXNL2, GPR18, CEP295NL, B3GAT1, RP11-532F6.2, DELEC1, GNG10P1, AC069063.2, RPL21P23, RP11-666A8.11,
KIAA0825, ZSWIM1, H2AC15, H2AC20, USH2A, AC004076.9, ZNF415P1, ADAM32, PPP1R17, H2AC13, ANKRD36C, KRT18P12, RPL18P10, RALGAPA1P1, DDX3P2, RP11-162A12.3, RP11-1J11.1, RP11-182I10.2, RP11-211A18.1, ELOA3P, AC096921.2, RP11-43D4.2, RP11-2J18.1, H3C3, KLHL24,
AP004290.1, GDAP2, DYNC2H1, APLF, HSPD1P11, ACSM5, MTCYBP32, H3C10, ZBTB20, DAOA, RP11-8L18.3, RP13-461N9.2, EML2, DDX18P5, RP11-603K19.1, TRAPPC3L, RP11-157K17.5, ICA1L, POMK, RP5-916O11.3, ATP8A2P2, LONRF2P1, RP11-193I22.2, ZNF121, ARHGAP15,
OFD1P17, H2AC7, FAM204CP, TNRC6B, RPL3P6, ERVFRD-1, OR7E13P, GCSAML, RP11-272L13.2, RP11-467I20.4, SUMO2P14, OR7E2P, RP4-728D4.3, ANKRD44, COX6CP14, POU5F1P5, CCDC7, PNPT1P1, ZNF141, H3C11, TRIM17, DUTP7, ANGPTL3, RP11-307N16.6, DYNAP,
TAS2R64P, B3GALNT1P1, RP11-484L7.2, CTA-298G8.2, UBE2FP2, LARP4P, TRAJ5, RP11-288K12.1, ZNF451, RP11-252A24.2, CCDC171, RP11-613H2.1, MRPL37P1, RP11-424M22.1, RLIMP1, HNRNPA1P29, ANKRD20A19P, RPSAP57, AC074375.1, MAGI2, USP3, IPO8P1, RP11-767L7.2, PSAPL1, FNIP1,
RPL17P17, AC013286.1, PCNAP1, CATSPERT, MTND4P32, B4GALNT2, RP3-453I5.2, TBL1XR1, TCP11L2, RP11-631M6.3, TOR1AIP2, RP11-208G20.3, HNRNPA1P68, RP11-98J23.1, RP11-687F6.4, MEGF11, VPS13C, SUMO2P8, H4C11, BMS1P7, SEPTIN7P6, TBCAP2, AC092881.1, H2AC19, MTRNR2L6,
PCDHGB9P, LINGO3, KLHL11, SERPINA10, H3C2, SMG1P4, PCCA, CBX5P1, RP1-37M3.8, NOTCH2NLA, MS4A6A, RP11-680L20.1, CTD-2381F24.1, PRDX2P3, RPL31P20, RP11-397P13.6, AC003989.3, RP5-979D14.1, ZNF805, RP11-317B17.4, RPS4XP5, AP004289.1, ZNF717, CFL1P3, KRT18P31

Transcription factor: ZNF442 (zinc finger protein 442)
